microRNA set: RNA polymerase I general transcription initiation factor binding (GO:0001179)
Species: Mus musculus
Database: miEAA, GO Annotations indirect mature

microRNAs (6):
mmu-miR-1896, mmu-miR-24-3p, mmu-miR-3064-5p, mmu-miR-3085-3p, mmu-miR-350-3p, mmu-miR-452-3p
